# 19112599-Table2a

Organism: Homo sapiens
Source: Harmonizome dataset GeneSigDB Published Gene Signatures
Set type: PubMedID
Association: gene-PubMedID associations by PubMedID of publication reporting gene signature
Measurement: association by data aggregation

Genes (27):
FST, SCG5, MXRA5, MME, WT1, MMP16, KERA, KRT14, TAC1, MFAP5, MMP10, RBP4, COL11A1, SPON2, LRRC15, NRG1, POSTN, CNIH3, WNT2, SPON1, TNFAIP6, MMP13, OGN, GRP, ASPN,
MRC2, TNN

Study: PMID:19112599
Link: http://genesigdb.org/genesigdb/signaturedetail.jsp?signatureId=19112599-Table2a
